Organism: Homo sapiens
Source: Harmonizome dataset Phosphosite Textmining Biological Term Annotations
Set type: biological term
Association: protein-biological term associations by occurrence of biological term in abstracts of publications describing phosphosite on protein
Measurement: association by text-mining

Genes (54):
ACACA, ACACB, AKT1, AQP2, C2CD5, CAMK2B, CAMK2D, CAMK2G, CBL, CBLB, CDK5, CEBPA, CLASP2, CREB1, CRTC2, CYTH3, ESYT1, EXOC4, FOXO1, FOXO3, GSK3A, GSK3B, GYS1, HDAC5, INSR,
IRS1, LIPE, LNPEP, MAPK1, MAPK14, MAPK3, MAPK8, MYO5A, PAK1, PIKFYVE, PPARG, PRKAA1, PRKAA2, PRKCZ, PTK2, PTK2B, RALGAPA2, RHOQ, RPS6, RPS6KB1, SGK1, SH2B2, SLC2A4, STXBP3, STXBP4,
SYN2, TBC1D1, TBC1D4, TSC2

Gene set: glut4
